GO term: regulation of Wnt signaling pathway, planar cell polarity pathway
Species: Homo sapiens
Database: Gene Ontology annotations
Description: Any process that modulates the frequency, rate or extent of Wnt signaling pathway, planar cell polarity pathway.
Identifier: GO:2000095
Synonyms: regulation of PCP pathway; regulation of Wnt receptor signaling pathway, planar cell polarity pathway; regulation of Wnt receptor signalling pathway, planar cell polarity pathway; regulation of Wnt-activated signaling pathway, planar cell polarity pathway
Parent terms: is a regulation of non-canonical Wnt signaling pathway
Regulates: regulates Wnt signaling pathway, planar cell polarity pathway
Child terms with annotated genes: positive regulation of Wnt signaling pathway, planar cell polarity pathway (6)
Aspect: biological process
Evidence codes: IBA biological aspect of ancestor; IDA direct assay; IEA electronic annotation; ISS sequence or structural similarity

Genes annotated directly (4):
- SPEF1 (sperm flagellar and cilia associated 1): involved in, ISS
- ZNRF3 (zinc and ring finger 3): involved in, IEA
- NPHP3 (nephrocystin 3): involved in, IDA (part of convergent extension involved in gastrulation; part of neural tube closure) PMID:18371931; ISS
- DACT1 (dishevelled binding antagonist of beta catenin 1): involved in, ISS; IBA; IEA

Further genes annotated to more specific terms (6):
- DAB2 (DAB adaptor protein 2)
- DKK1 (dickkopf Wnt signaling pathway inhibitor 1)
- MLLT3 (MLLT3 super elongation complex subunit)
- NKD1 (NKD inhibitor of Wnt signaling pathway 1)
- PLEKHA4 (pleckstrin homology domain containing A4)
- RSPO3 (R-spondin 3)
